# fim cluster iModulon

Organism: Salmonella enterica Typhimurium LT2
Source: iModulonDB, dataset core
Method: independent component analysis of an RNA expression compendium
Expression variance explained: 0.28%

Member genes:
- fimA (STM0543): major type 1 subunit fimbrin (pilin) [Cell motility]
- fimI (STM0544): fimbrial protein internal segment [Cell motility]
- fimC (STM0545): periplasmic chaperone, required for type 1 fimbriae [Cell wall/membrane/envelope biogenesis]
- fimD (STM0546): outer membrane usher protein [Cell motility]
- fimH (STM0547): minor fimbrial subunit [Cell motility]
- fimF (STM0548): putative fimbrial protein [Cell motility]
- STM0551: putative diguanylate cyclase/phosphodiesterase domain 0

Category: Uncharacterized
